Organism: Rattus norvegicus
Source: miEAA, miRWalk GO mature

microRNAs (1):
- rno-miR-450a-5p

microRNA set: GO0048260 positive regulation of receptor mediated endocytosis
